ULK2
Homo sapiens, miEAA, NPInter mature

microRNAs (16):
- hsa-miR-155-3p
- hsa-miR-19a-3p
- hsa-miR-19b-1-5p
- hsa-miR-223-3p
- hsa-miR-3120-3p
- hsa-miR-3145-3p
- hsa-miR-3159
- hsa-miR-361-3p
- hsa-miR-365a-3p
- hsa-miR-365b-3p
- hsa-miR-374a-3p
- hsa-miR-4276
- hsa-miR-4328
- hsa-miR-541-3p
- hsa-miR-556-3p
- hsa-miR-649
